type II bouton
Drosophila melanogaster, FlyBase phenotype annotations (phenotypic class, or the anatomical structure affected)

Bouton that displays the smallest presynaptic swellings. The terminals bearing them are very long and the most elaborate of all axon terminal types. In the larva, these boutons contain glutamate and octopamine; in the adult some type II boutons contain the latter.

Identifier: FBbt:00005840
Parent terms: is a NMJ bouton

Genes whose perturbation gives this phenotype (5):
- Cbp53E (Calbindin 53E): Cbp53E<Mi22> (third instar larval stage) PMID:26167908; Cbp53E<Mi41> (third instar larval stage) PMID:26167908
- Octbeta1R (Octopamine beta1 receptor): Octβ1R<1> (increased number, third instar larval stage) PMID:22553037
- Octbeta2R (Octopamine beta2 receptor): Octβ2R<f05679> (third instar larval stage) PMID:22553037
- Tbh (Tyramine beta hydroxylase): Tbh<nM18> (third instar larval stage) PMID:21186359
- Tdc2 (Tyrosine decarboxylase 2): Tdc2<RO54> PMID:21186359
